Organism: Homo sapiens
Source: DSigDB
Evidence: ChEMBL activity

Targets (1):
- APEX1 (apurinic/apyrimidinic endodeoxyribonuclease 1)

Compound: METHYL METHANESULFONATE
